Organism: Homo sapiens
Source: Harmonizome dataset GO Biological Process Annotations 2015
Set type: biological process

Genes (32):
- APP (amyloid beta precursor protein)
- PPP1R1B (protein phosphatase 1 regulatory inhibitor subunit 1B)
- CYP11A1 (cytochrome P450 family 11 subfamily A member 1)
- FUOM (fucose mutarotase)
- THRA (thyroid hormone receptor alpha)
- TH (tyrosine hydroxylase)
- CREBRF (CREB3 regulatory factor)
- AVP (arginine vasopressin)
- DBH (dopamine beta-hydroxylase)
- GNAQ (G protein subunit alpha q)
- NCOA1 (nuclear receptor coactivator 1)
- MAPK8IP2 (mitogen-activated protein kinase 8 interacting protein 2)
- PTEN (phosphatase and tensin homolog)
- AVPR1A (arginine vasopressin receptor 1A)
- UBE2Q1 (ubiquitin conjugating enzyme E2 Q1)
- NHLH2 (nescient helix-loop-helix 2)
- GRIN1 (glutamate ionotropic receptor NMDA type subunit 1)
- APLP2 (amyloid beta precursor like protein 2)
- NPAS3 (neuronal PAS domain protein 3)
- HEXB (hexosaminidase subunit beta)
- DRD1 (dopamine receptor D1)
- NR3C1 (nuclear receptor subfamily 3 group C member 1)
- DRD5 (dopamine receptor D5)
- SERPINE2 (serpin family E member 2)
- DMRTA1 (DMRT like family A1)
- THRB (thyroid hormone receptor beta)
- OXTR (oxytocin receptor)
- MBD2 (methyl-CpG binding domain protein 2)
- MTNR1A (melatonin receptor 1A)
- NPAS1 (neuronal PAS domain protein 1)
- OXT (oxytocin/neurophysin I prepropeptide)
- TGM4 (transglutaminase 4)

Gene list: reproductive behavior
The specific behavior of an organism that is associated with reproduction. (Gene Ontology, GO_0019098)
Link: http://amigo.geneontology.org/amigo/term/GO:0019098
